Phenotype: athermotactic
Species: Caenorhabditis elegans
Database: WormBase phenotype annotations
Description: The responses of an animal towards temperature are not influenced by its cultivation temperature.
Identifier: WBPhenotype:0000999
Parent terms: is a isothermal tracking behavior variant

Genes whose perturbation gives this phenotype (6):
- crh-1 (CREB homolog crh-1): (allele) WBPaper00039855
- eat-4 (Major facilitator superfamily (MFS) profile domain-containing protein;putative vesicular glutamate transporter eat-4): (allele) WBPaper00038117
- glc-3 (Ig-like domain-containing protein): (allele) WBPaper00038117
- nlg-1 (Carboxylesterase type B domain-containing protein;Neuroligin-1): (allele) WBPaper00035615
- tax-4 (Cyclic nucleotide-gated channel): (allele) WBPaper00035614; (allele) WB:WBVar00088278
- ttx-7 (Inositol monophosphatase ttx-7): (allele) WBPaper00028886
